Organism: Homo sapiens
Source: Enrichr library lncHUB lncRNA Co-Expression
Set type: genes whose expression correlates most with the named gene across public RNA-seq samples
Resource: https://amp.pharm.mssm.edu/lnchub/

Genes (100):
- HAND1 (heart and neural crest derivatives expressed 1)
- MAB21L1 (mab-21 like 1)
- OPRM1 (opioid receptor mu 1)
- CELF3 (CUGBP Elav-like family member 3)
- JAKMIP1 (janus kinase and microtubule interacting protein 1)
- TCEAL7 (transcription elongation factor A like 7)
- LRRC63 (leucine rich repeat containing 63)
- SYSRN (systirin, meiotic sister chromatid cohesion factor)
- GLRA1 (glycine receptor alpha 1)
- CELF4 (CUGBP Elav-like family member 4)
- CALM2 (calmodulin 2)
- SLC8A3 (solute carrier family 8 member A3)
- RGS5 (regulator of G protein signaling 5)
- ST8SIA3 (ST8 alpha-N-acetyl-neuraminide alpha-2,8-sialyltransferase 3)
- GPR22 (G protein-coupled receptor 22)
- PHOX2A (paired like homeobox 2A)
- KIAA1614 (KIAA1614)
- SYT4 (synaptotagmin 4)
- INA (internexin neuronal intermediate filament protein alpha)
- STRA6 (signaling receptor and transporter of retinol STRA6)
- CHGA (chromogranin A)
- SLC10A4 (solute carrier family 10 member 4)
- MAB21L2 (mab-21 like 2)
- RLIG1 (RNA 5'-phosphate and 3'-OH ligase 1)
- GFRA3 (GDNF family receptor alpha 3)
- TTC8 (tetratricopeptide repeat domain 8)
- TPBGL (trophoblast glycoprotein like)
- NPY2R (neuropeptide Y receptor Y2)
- FAM163A (family with sequence similarity 163 member A)
- PHOX2B (paired like homeobox 2B)
- ATP1A3 (ATPase Na+/K+ transporting subunit alpha 3)
- L1CAM (L1 cell adhesion molecule)
- CHRNB2 (cholinergic receptor nicotinic beta 2 subunit)
- HNRNPUL2-BSCL2 (HNRNPUL2-BSCL2 readthrough (NMD candidate))
- CPLX2 (complexin 2)
- SLC32A1 (solute carrier family 32 member 1)
- NPBWR2 (neuropeptides B and W receptor 2)
- CYGB (cytoglobin)
- HAND2 (heart and neural crest derivatives expressed 2)
- MAGEE2 (MAGE family member E2)
- SCG2 (secretogranin II)
- DKK3 (dickkopf Wnt signaling pathway inhibitor 3)
- SEZ6L2 (seizure related 6 homolog like 2)
- LINGO4 (leucine rich repeat and Ig domain containing 4)
- TMOD1 (tropomodulin 1)
- ST18 (ST18 C2H2C-type zinc finger transcription factor)
- SHC1 (SHC adaptor protein 1)
- NKAPL (NFKB activating protein like)
- TERF2IP (TERF2 interacting protein)
- PRPH (peripherin)
- RET (ret proto-oncogene)
- UNC79 (unc-79 subunit of NALCN channel complex)
- NSG2 (neuronal vesicle trafficking associated 2)
- MLLT11 (MLLT11 transcription factor 7 cofactor)
- SFRP5 (secreted frizzled related protein 5)
- BEGAIN (brain enriched guanylate kinase associated)
- RPS6KL1 (ribosomal protein S6 kinase like 1)
- PROKR1 (prokineticin receptor 1)
- TMEM130 (transmembrane protein 130)
- RAMP1 (receptor activity modifying protein 1)
- DISP2 (dispatched RND transporter family member 2)
- INSM2 (INSM transcriptional repressor 2)
- DDC (dopa decarboxylase)
- SHF (Src homology 2 domain containing F)
- TAGLN3 (transgelin 3)
- STMN2 (stathmin 2)
- GPR61 (G protein-coupled receptor 61)
- QDPR (quinoid dihydropteridine reductase)
- PLCXD3 (phosphatidylinositol specific phospholipase C X domain containing 3)
- VSX1 (visual system homeobox 1)
- GCH1 (GTP cyclohydrolase 1)
- PRSS58 (serine protease 58)
- PIRT (phosphoinositide interacting regulator of transient receptor potential channels)
- TUB (TUB bipartite transcription factor)
- GDF10 (growth differentiation factor 10)
- CDH18 (cadherin 18)
- SCRT2 (scratch family transcriptional repressor 2)
- PRCD (photoreceptor disc component)
- UCHL1 (ubiquitin C-terminal hydrolase L1)
- CDK5R2 (cyclin dependent kinase 5 regulatory subunit 2)
- ELAVL4 (ELAV like RNA binding protein 4)
- CHGB (chromogranin B)
- BSCL2 (BSCL2 lipid droplet biogenesis associated, seipin)
- GPR83 (G protein-coupled receptor 83)
- DRD2 (dopamine receptor D2)
- SYT2 (synaptotagmin 2)
- SCG5 (secretogranin V)
- SPOCK3 (SPARC (osteonectin), cwcv and kazal like domains proteoglycan 3)
- CYB561 (cytochrome b561)
- DIABLO (diablo IAP-binding mitochondrial protein)
- KLHL13 (kelch like family member 13)
- SYP (synaptophysin)
- CHRNB4 (cholinergic receptor nicotinic beta 4 subunit)
- NPFF (neuropeptide FF-amide peptide precursor)
- MAP6 (microtubule associated protein 6)
- RAB3C (RAB3C, member RAS oncogene family)
- TANC2 (tetratricopeptide repeat, ankyrin repeat and coiled-coil containing 2)
- CHRNA3 (cholinergic receptor nicotinic alpha 3 subunit)
- MARCHF4 (membrane associated ring-CH-type finger 4)
- TSTD2 (thiosulfate sulfurtransferase like domain containing 2)

Gene set: LINC02790
